Oropharyngeal Neoplasms
Homo sapiens, DisGeNET, all sources

UMLS: C0029295
Class: Neoplastic Process

Score 0.3 or more (4):
HLA-DQA1 HLA-DQB1 HLA-DRB1 NDRG1

Score below 0.1, mostly text-mined (4):
- BRAF (B-Raf proto-oncogene, serine/threonine kinase)
- CDKN2A (cyclin dependent kinase inhibitor 2A)
- MET (MET proto-oncogene, receptor tyrosine kinase)
- H3P10 (H3 histone pseudogene 10)
